Organism: Danio rerio
Source: Gene Ontology annotations
Aspect: biological process
Evidence codes: IBA biological aspect of ancestor; IEA electronic annotation; IMP mutant phenotype

Genes annotated directly (5):
- frmd4a (FERM domain containing 4A): involved in, IEA
- frmd4ba (FERM domain containing 4Ba): involved in, IEA
- sipa1l3 (signal-induced proliferation-associated 1 like 3): involved in, IBA
- aplnrb (apelin receptor b): acts upstream of or within, IMP PMID:27248505
- frmd4bb (FERM domain containing 4Bb): involved in, IEA

Further genes annotated to more specific terms (4):
cdh2, cldn7b, fn1a, myo9aa

GO term: establishment of epithelial cell polarity
The specification and formation of anisotropic intracellular organization of an epithelial cell.
Identifier: GO:0090162
Parent terms: is a establishment of cell polarity
Child terms with annotated genes: establishment of epithelial cell apical/basal polarity (4)
